Tenoxicam Action Pathway
Rattus norvegicus, SMPDB, Enrichment Map gene sets

Identifier: SMP0000706
Note: members projected from human orthologs

Genes (25):
- Akr1c3 (aldo-keto reductase family 1, member C3)
- Alox12 (arachidonate 12-lipoxygenase, 12S type)
- Alox12b (arachidonate 12-lipoxygenase, 12R type)
- Alox15 (arachidonate 15-lipoxygenase)
- Alox15b (arachidonate 15-lipoxygenase, type B)
- Alox5 (arachidonate 5-lipoxygenase)
- Cbr1 (carbonyl reductase 1)
- Cyp2b2 (cytochrome P450, family 2, subfamily b, polypeptide 2)
- Cyp2e1 (cytochrome P450, family 2, subfamily e, polypeptide 1)
- Cyp2j4 (cytochrome P450, family 2, subfamily j, polypeptide 4)
- Cyp2u1 (cytochrome P450, family 2, subfamily u, polypeptide 1)
- Cyp4f17 (cytochrome P450, family 4, subfamily f, polypeptide 17)
- Cyp4f18 (cytochrome P450, family 4, subfamily f, polypeptide 18)
- Cyp4f4 (cytochrome P450, family 4, subfamily f, polypeptide 4)
- Ephx2 (epoxide hydrolase 2)
- Gpx1 (glutathione peroxidase 1)
- Lta4h (leukotriene A4 hydrolase)
- Ltc4s (leukotriene C4 synthase)
- Prxl2b (peroxiredoxin like 2B)
- Ptgds (prostaglandin D2 synthase)
- Ptges (prostaglandin E synthase)
- Ptgis (prostaglandin I2 synthase)
- Ptgs1 (prostaglandin-endoperoxide synthase 1)
- Ptgs2 (prostaglandin-endoperoxide synthase 2)
- Tbxas1 (thromboxane A synthase 1)
